# regulation of CD8-positive, alpha-beta T cell differentiation

Organism: Rattus norvegicus
Source: Gene Ontology annotations
Aspect: biological process
Evidence codes: ISO sequence orthology

Any process that modulates the frequency, rate, or extent of CD8-positive, alpha-beta T cell differentiation.

Genes annotated directly (1):
- Zbtb7b (zinc finger and BTB domain containing 7B): acts upstream of or within, ISO

Further genes annotated to more specific terms (7):
- Cbfb (core-binding factor subunit beta)
- Lilrb4 (leukocyte immunoglobulin like receptor B4)
- Nckap1l (NCK associated protein 1 like)
- Runx1 (RUNX family transcription factor 1)
- Runx3 (RUNX family transcription factor 3)
- Slc4a2 (solute carrier family 4 member 2)
- Socs1 (suppressor of cytokine signaling 1)

Identifier: GO:0043376
Synonyms: regulation of CD8-positive T lymphocyte differentiation; regulation of CD8-positive T-cell differentiation; regulation of CD8-positive T-lymphocyte differentiation; regulation of CD8-positive, alpha beta T lymphocyte differentiation; regulation of CD8-positive, alpha beta T-cell differentiation; regulation of CD8-positive, alpha beta T-lymphocyte differentiation
Parent terms: is a regulation of alpha-beta T cell differentiation; is a regulation of CD8-positive, alpha-beta T cell activation
Regulates: regulates CD8-positive, alpha-beta T cell differentiation
Child terms with annotated genes: negative regulation of CD8-positive, alpha-beta T cell differentiation (3); positive regulation of CD8-positive, alpha-beta T cell differentiation (5)
